Term: encephalitis
Species: Homo sapiens
Database: DISEASES (Jensen lab), knowledge channel; confidence from 1 to 5
Description: A brain disease that is characterized as an acute inflammation of the brain with flu-like symptoms.
Identifier: DOID:9588
Synonyms: brain inflammation; Rasmussen's Syndrome; Rasmussen encephalitis; Rasmussen syndrome
Parent terms: is a Inflammation; is a brain disease
Child terms with annotated genes: acute necrotizing encephalitis (1); Infectious Encephalitis (2)

Genes annotated directly (1):
- RANBP2 (RAN binding protein 2): confidence 5, MedlinePlus

Further genes annotated to more specific terms (2):
TREM2, TYROBP
